PD168234
Homo sapiens, Probes & Drugs

Targets (4):
- EGFR (epidermal growth factor receptor): covalent; biochemical pActivity 8.96
- ERBB2 (erb-b2 receptor tyrosine kinase 2): biochemical pActivity 8.27
- HDAC1 (histone deacetylase 1): biochemical pActivity 7.03
- HDAC2 (histone deacetylase 2): biochemical pActivity 7.21
